FXR2 (FMR1 autosomal homolog 2)
Homo sapiens, RegNetwork

Targets (53):
- AMOTL2 (angiomotin like 2)
- AP1M1 (adaptor related protein complex 1 subunit mu 1)
- AP2M1 (adaptor related protein complex 2 subunit mu 1)
- ARL6IP1 (ARL6 interacting reticulophagy regulator 1)
- C10orf62 (chromosome 10 open reading frame 62)
- CALCOCO2 (calcium binding and coiled-coil domain 2)
- CBS (cystathionine beta-synthase)
- CCDC33 (coiled-coil domain containing 33)
- CCDC85B (coiled-coil domain containing 85B)
- COIL (coilin)
- CYFIP2 (cytoplasmic FMR1 interacting protein 2)
- DPPA2 (developmental pluripotency associated 2)
- FBP1 (fructose-bisphosphatase 1)
- FMR1 (fragile X messenger ribonucleoprotein 1)
- FTH1 (ferritin heavy chain 1)
- FXR1 (FMR1 autosomal homolog 1)
- FXR2 (FMR1 autosomal homolog 2)
- GKAP1 (G kinase anchoring protein 1)
- HNRNPC (heterogeneous nuclear ribonucleoprotein C)
- KCNRG (potassium channel regulator)
- KCTD4 (potassium channel tetramerization domain containing 4)
- KIAA1217 (KIAA1217)
- KRT20 (keratin 20)
- KXD1 (KxDL motif containing 1)
- LCMT1 (leucine carboxyl methyltransferase 1)
- LDOC1 (LDOC1 regulator of NFKB signaling)
- MBIP (MAP3K12 binding inhibitory protein 1)
- MCRS1 (microspherule protein 1)
- MEAF6 (MYST/Esa1 associated factor 6)
- NCK2 (NCK adaptor protein 2)
- NECAB2 (N-terminal EF-hand calcium binding protein 2)
- NONO (non-POU domain containing octamer binding)
- NT5C2 (5'-nucleotidase, cytosolic II)
- PAICS (phosphoribosylaminoimidazole carboxylase and phosphoribosylaminoimidazolesuccinocarboxamide synthase)
- PCBD1 (pterin-4 alpha-carbinolamine dehydratase 1)
- PSME3 (proteasome activator subunit 3)
- RABAC1 (Rab acceptor 1)
- RALYL (RALY RNA binding protein like)
- RBBP8 (RB binding protein 8, endonuclease)
- RBMX (RNA binding motif protein X-linked)
- RBPMS (RNA binding protein, mRNA processing factor)
- RPIA (ribose 5-phosphate isomerase A)
- RTN3 (reticulon 3)
- RTN4 (reticulon 4)
- SNAP23 (synaptosome associated protein 23)
- THAP1 (THAP domain containing 1)
- TNNT1 (troponin T1, slow skeletal type)
- TRAF2 (TNF receptor associated factor 2)
- TRIM29 (tripartite motif containing 29)
- TRIM37 (tripartite motif containing 37)
- TSC22D4 (TSC22 domain family member 4)
- ZNF451 (zinc finger protein 451)
- ZNRD2 (zinc ribbon domain containing 2)
